Organism: Homo sapiens
Source: DisGeNET, all sources
Class: Disease or Syndrome

Score 0.3 or more (5):
- SYCP3 (synaptonemal complex protein 3)
- CFTR (CF transmembrane conductance regulator)
- BCL2 (BCL2 apoptosis regulator)
- ALB (albumin)
- MIR506 (microRNA 506)

Score 0.1 to 0.3 (93):
AR, DAZ1, BSCL2, GOPC, NR0B1, USP9Y, FSHB, NR5A1, CDY1, TEX11, SRY, DDX3Y, ZMYND15, MEIOB, BRCA2, KIT, RBMY1A1, SPINK2, BPY2, DAZ3, FANCM, KISS1R, HSFY1, TDRD9, ANK1,
BLM, BMP2, BRCA1, DNAH9, ERCC4, FANCA, FANCC, FANCD2, FANCE, FANCB, FANCF, FANCG, FGFR3, GATA4, HFE, ANOS1, MC2R, MAP3K1, MTHFR, OCRL, RAD51, RAD51C, SCP2, SOX5, SOX9,
STAR, STK11, VAMP7, TAF4B, WT1, XRCC2, KDM5D, BCL10, PRY, XKRY, VCY, CDY2A, PLCH2, ADGRG2, SEMA3A, MAD2L2, TXNRD2, ZFPM2, NNT, UBE2T, WWOX, FANCL, RFWD3, FANCI, STEAP3,
SLC29A3, TEX15, TEX14, MRAP, DAZ2, DMRT3, PALB2, BRIP1, SLX4, MCM8, CEP19, CATSPER2, RPS4Y2, HJV, STRC, NANOS1, SOHLH1, PRY2

Score below 0.1, mostly text-mined (156):
AZF1 FSHR GSTT1 BRD2 FASLG DAZL GSTM1 XRCC1 FKBP6 DDX25 FAS ERCC2 HSPA2 MLH1 MSH5 NOS3 THRB TNP1 REC8 PARP2 TDRD7 PSMC3IP YBX2 BOLL PIWIL4
ALPI ALPP AMH XIAP STS ART3 CACNA2D1 CASP3 CAT CD44 CD47 CDK2 CYP3A4 DMPK DMRT1 DNMT1 DPP6 ERCC1 ESR1 FKBP4 FUT1 GCG GJA1 NR3C1 GSTP1
HMOX1 HOXA10 HSF2 IAPP KLK1 LEP LHCGR LIPE MAGEB4 KITLG ABCC1 MSH3 MSMB MTR MTRR OAT SERPINA5 PCNA PGD PGK2 ABCB1 PKD1 PMS2 MAPK3 PRM1
PRM2 RAP1A SBF1 SLC9A3 SNRNP70 SRD5A2 TFRC TLR2 TLR3 TNP2 TSPY1 TSPYL1 UBE2B XPC NPHS2 CHRNE H3-4 PROM1 CCNA1 WASL EIF1AY USP2 MSC PIWIL1 ADAMTS1
RBM5 PLK4 GTF2A1L ADAMTS5 LMTK2 SETX TBC1D9 UBR2 SPO11 SIN3A DNAH1 MLH3 HPGDS DNMT3L ANO1 PRDM9 TTTY2 MARCKSL1 GGCT WLS PANK2 ESX1 TEX101 USP26 TTTY13
KATNAL1 MAGT1 HORMAD1 TXNDC2 PYGO2 SEPTIN12 SPATA17 SPATA25 MEI1 H2BW1 HSFY2 LRWD1 TXNDC8 TUSC1 NLRP14 STRA8 RBMY2DP RBMY1D MIR10B MIR188 MIR31 MIR34B BPY2B BPY2C RAD21L1
WIPF3 SPMIP7 CD24 PRINS MICA MSH4

Disease: Azoospermia
UMLS: C0004509
